Organism: Danio rerio
Source: ZFIN single-gene phenotypes, by affected structure or process
Aspect: biological process

Genes whose perturbation gives this phenotype (1):
- dct (dopachrome tautomerase): (disrupted) WT + MO1-dct ZDB-PUB-201027-5

Further genes annotated to more specific terms (20):
- bry
- clocka (clock circadian regulator a)
- led
- lnd
- mrd
- nkl
- pew
- slc24a5 (solute carrier family 24 member 5)
- slc45a2 (solute carrier family 45 member 2)
- sltn
- tdo
- trpm7 (transient receptor potential cation channel, subfamily M, member 7)
- tyr (tyrosinase)
- unm_tc218
- unm_ti201
- unm_ti205
- unm_to253
- unm_tt249
- unm_tv201
- unm_tz249

Phenotype: melanin metabolic process
The chemical reactions and pathways involving melanins, pigments largely of animal origin. High molecular weight polymers of indole quinone, they are irregular polymeric structures and are divided into three groups: allomelanins in the plant kingdom and eumelanins and phaeomelanins in the animal kingdom.
Identifier: GO:0006582
Synonyms: melanin metabolism
Parent terms: is a phenol-containing compound metabolic process; is a secondary metabolic process; is a pigment metabolic process
Child terms with annotated genes: melanin biosynthetic process (20)
